uridine transmembrane transporter activity
Rattus norvegicus, Gene Ontology annotations

Enables the transfer of uridine, uracil riboside, from one side of a membrane to the other.

Identifier: GO:0015213
Parent terms: is a pyrimidine nucleoside transmembrane transporter activity
Aspect: molecular function
Evidence codes: IDA direct assay; IEA electronic annotation; ISO sequence orthology; ISS sequence or structural similarity

Genes annotated directly (6):
- Slc28a3 (solute carrier family 28 member 3): enables, ISO
- Slc29a2 (solute carrier family 29 member 2): enables, IDA PMID:9353301; ISS; IEA; ISO
- Slc28a2 (solute carrier family 28 member 2): enables, ISO
- Slc29a1 (solute carrier family 29 member 1): enables, IDA PMID:9353301; ISS; IEA; ISO
- Slc28a1 (solute carrier family 28 member 1): enables, ISO
- Slc29a3 (solute carrier family 29 member 3): enables, ISS; ISO
